Organism: Rattus norvegicus
Source: TISSUES (Jensen lab), experiments channel; confidence from 1 to 5 (part 2 of 4)
Aspect: BrendaTissueOBO

Genes annotated directly: confidence 0, BodyMap | confidence 1, MIT, continued:
Actr5, Acvr1b, Acvrl1, Adam15, Adamts7, Adamtsl2, Adarb1, Adck1, Adcy5, Adgrv1, Adissp, Adora1, Adora2a, Adra2b, Aebp1, Agap1, Agap3, Ahcyl2, Ahdc1, Ahsp, Ajuba, Akap17a, Akap5, Akap7, Akip1,
Aknad1, Akr1b15, Alg9, Alkbh2, Alkbh4, Alpl, Amigo1, Amigo2, Anapc7, Angel1, Ankrd12, Ankrd52, Ankrd54, Ankrd9, Anks1a, Anks3, Ap1g2, Ap3m2, Ap5b1, Ap5s1, Apex2, Aplp1, Arhgap32, Arhgap9, Arhgef1,
Arhgef7, Arid3b, Armc5, Armc6, Armc7, Armc9, Arpin, Arrdc2, Arsl, Arv1, Asb7, Atf6b, Atf7, Atg14, Atoh8, Atosb, Atp13a2, Atp2b2, Atxn7l1, Aurkc, B3galt4, B3galt6, B4galt5, B9d2, Bace2,
Bag3, Bahd1, Bak1, Bambi, Bbs1, Bbs2, Bcam, Bcat2, Bcl2l11, Bcl2l12, Bcl3, Bcl9l, Bco1, Bcr, Bdh2, Bend7, Bex3, Bicral, Bin2, Birc5, Bles03, Bmal2, Bmp2, Bmyc, Borcs5,
Borcs6, Brat1, Brd4, Brf2, Bri3bp, Brpf1, Brpf3, Btg2, Btrc, Bud13, C10h16orf90, C10h17orf58, C12h12orf76, C13h1orf21, C15h14orf93, C19h1orf198, C1h10orf143, C1h19orf48, C1qtnf1, C1qtnf5, C2cd5, C2h1orf52, C2h5orf34, C7h8orf76, C8h15orf61,
C9h6orf132, Ca6, Ca7, Cabin1, Cables1, Cabp1, Cactin, Cadm3, Cadm4, Calml4, Calr3, Camk2n1, Camsap1, Camsap3, Camta2, Capn10, Capn15, Capn5, Caprin2, Card19, Carm1, Caskin2, Casp2, Casp9, Cbfa2t2,
Cbx2, Cbx6, Cbx7, Cbx8, Cc2d1a, Ccar2, Ccdc134, Ccdc137, Ccdc159, Ccdc163, Ccdc17, Ccdc28b, Ccdc51, Ccdc59, Ccdc71, Ccdc9b, Cchcr1, Ccl19, Ccl27, Ccl4, Ccn1, Ccn2, Ccnk, Ccnyl1, Cd22,
Cd300le, Cd7, Cd8a, Cdan1, Cdc20, Cdc25a, Cdc42bpg, Cdc42ep2, Cdc42ep3, Cdc42ep5, Cdc50b, Cdca4, Cdk18, Cdk19, Cdk2, Cdk20, Cdk5rap2, Cdk6, Cdkn3, Cdpf1, Cdr2l, Ceacam20, Cebpd, Cenpl, Cenpm,
Cep104, Cep131, Cep164, Cep170b, Cep250, Cep68, Cep70, Cep89, Ces4a, Cherp, Chlsn, Chpf, Chrd, Chrne, Cimap1b, Cinp, Cish, Ciz1, Clasrp, Clcn6, Clec4a1, Clmb, Cln6, Clstn1, Cmip,
Cmss1, Cmtm3, Cnnm2, Cnnm4, Cnpy4, Cnrip1, Cobll1, Col13a1, Col1a1, Col27a1, Col4a4, Col4a5, Coprs, Cops7b, Coq4, Coro7, Coro7-2, Cotl1, Cox15, Cpeb3, Cramp1, Crebl2, Crim1, Crlf2, Crlf3,
Crppa, Cry1, Cryab, Cryzl1, Csf1, Csf2ra, Csnk1e, Csrnp1, Cstf2, Cstpp1, Ctc1, Ctdspl, Ctf1, Ctnnbip1, Ctu1, Cul9, Cwc25, Cxcl10, Cxcl16, Cyb561, Cyb5d1, Cyb5d2, Cyb5r1, Cyb5rl, Cyfip2,
Cygb, Cyld, Cyp4f17, Cyth1, Cyth3, Cyth4, D3ZJD3_RAT, D3ZU48_RAT, D3ZU53_RAT, D3ZVQ8_RAT, D3ZX87_RAT, D4A242_RAT, D4A6V3_RAT, D4ADN7_RAT, Dab1, Dact2, Dbndd2, Dcaf15, Dcakd, Dclre1b, Dclre1c, Dcp1b, Dcst1, Dda1, Ddx19a,
Ddx51, Ddx55, Ddx59, Deaf1, Dedd2, Dennd1a, Dennd4b, Dennd6b, Depdc5, Det1, Dffa, Dffb, Dhrs13, Dhx35, Dhx37, Diablo, Disp1, Dlgap4, Dmac2l, Dmbt1, Dmpk, Dmtn, Dmwd, Dnaaf10, Dnaaf2,
Dnaaf5, Dnajb5, Dnajc17, Dnal4, Dock6, Dot1l, Dpep1, Dpf3, Dph1, Dph2, Drc9, Dtwd1, Dtx2, Dtx3, Dtx4, Dusp23, Dusp5, Dusp7, Dvl2, Dvl3, Dxo, Dync2i1, Dyrk1b, Dysf, E2f3,
E4f1, Ears2, Ecd, Eef1akmt1, Eef1akmt4, Eef2k, Eef2kmt, Eeig1, Efemp2, Efna4, Efnb1, Ehd2, Ehd4, Eif5b-2, Elac1, Elk1, Elk3, Elmo2, Elmod3, Eln, Elp4-ps1, Elp6, Emid1, Eml2, Emp1,
Emp2, Emp3, Enc1, Endov, Engase, Enpp4, Entpd6, Eogt, Eola1, Erg, Erich1, Esam, Esrrg, Etfbkmt, Eva1b, Evi5l, Evl, Exd2, Exoc3l1, Exoc3l2, Exosc3, Exosc6, Extl2, Ezr, F1LME6_RAT,
F1M405_RAT, F1M711_RAT, F8, Faap20, Fabp12, Fadd, Fads3, Fam110b, Fam117a, Fam151b, Fam180a, Fam219a, Fam220a, Fam222b, Fam234b, Fam53a, Fam53c, Fam76a, Fam89a, Fam89b, Fam98c, Fancc, Fancf, Fancl, Farp1,
Fastkd1, Fbf1, Fbl, Fbn1, Fbrs, Fbrsl1, Fbxl12, Fbxl15, Fbxl19, Fbxl6, Fbxo25, Fbxo34, Fbxo42, Fbxo44, Fbxo46, Fbxw7, Fen1, Fgf1, Fgfr1, Fgfr4, Fgfrl1, Fgr, Fhl2, Fiz1, Fkbp5,
Fkrp, Fli1, Flt4, Fnbp1, Fntb, Foxj2, Foxk1, Foxo3, Foxo4, Foxp4, Fra10ac1, Frat2, Frmd6, Frmd8, Fundc2, Fxyd6, Fyn, Fzd7, Fzr1, G6pc3, Gabbr1, Galns, Galnt10, Gas1, Gas2l1,
Gbp5, Gcnt2, Gdf15, Gdnf, Gemin5, Gemin7, Get4, Gfap, Gfod2, Gfra3, Gga3, Gimap5, Gimap6, Gins4, Gja1, Gja4, Glb1l, Glmn, Gltp, Gmeb1, Gmip, Gnl1, Gnpda1, Gon7, Gpatch3,
Gpatch4, Gpatch8, Gpd1l, Gpm6a, Gpr137, Gpr137b, Gpr19, Gprasp3, Gpx7, Gramd1a, Grem2, Gria3, Gstm3, Gtf2h4, Gtf3c5, Gtpbp2, Gtpbp3, Gxylt1, Gys1, H2ax, Hacd1, Harbi1, Hck, Hdac10, Hectd4,
Hemk1, Hexim2, Hgh1, Hif1an, Hip1, Hirip3, Hivep1, Hk1, Hlx, Hmga1, Hmgb2, Hmgxb4, Hnf1b, Hnrnpc, Homer3, Hook2, Hpcal1, Hps1, Hps6, Hs1bp3, Hsd11b2, Hsf1, Hsf4, Hspb1, Hspb6,
Hspbap1, Iffo1, Ifgga2l1, Ifrd2, Ift122, Ift25, Ift43, Ift54, Ift57, Ift81, Ift88, Igh-6, Ighm, Ighmbp2, Igsf8, Ihh, Ikzf5, Il15ra, Il34, Il36b, Il3ra, Ildr2, Inafm1, Inf2, Ing2,
Ing3, Inpp5e, Ints15, Iqcc, Irak3, Irak4, Irf2bpl, Irf5, Irgq, Irs2, Irx1, Isg20l2, Islr, Isyna1, Itpka, Itpkb, Itpkc, Jak3, Jdp2, Jmjd4, Jmjd7, Jrk, Kank3, Kat2a, Kat6b,
Katnb1, Katnip, Kcnj15, Kcnj8, Kctd21, Kctd7, Kdelr3, Kdm2b, Kdm6b, Khdrbs3, Kiaa1958, Kics2, Kifbp, Kifc3, Kiz, Klc2, Klf13, Klhdc7a, Klhl17, Klhl26, Klhl36, Klhl42, Klrg1, Kmt5a, Krabd3,
Krt19, Ksr2, Lama3, Lamb1, Lamb2, Large2, Lcmt2, Ldaf1, Ldlrad1, Lemd2, Leng9, Lhfpl6, Lhx2, Limd2, Lipe, Llgl1, Lmo2, Lmo4, LOC102555086, LOC102555428, LOC102556410, LOC257650, Loxl2, Lrch4, Lrg1,
Lrp12, Lrrc14, Lrrc20, Lrrc25, Lrrc29, Lrrc32, Lrrc45, Lrrk1, Lrsam1, Lsm2, Lsp1, Lst1, Ltbp1, Ltbp4, Luzp1, Ly86, Lynx1, Lyrm7, Lyrm9, Lysmd1, Lysmd2, Lzts2, M0R5W5_RAT, Mad2l1bp, Madd,
Maged2, Magohb, Maml1, Man2a2, Map10, Map2k6, Map3k14, Map3k5, Map4k2, Map4k4, Mapda, Mapk1ip1, Mapkapk3, Mapre3, Marchf3, Mark2, Mark4, Mast3, Mbd3, Mbd6, Mblac1, Mboat1, Mcam, Mcm2, Mcm4,
Mcm6, Mcrip1, Mdc1, Mdk, Med16, Med18, Med25, Meox2, Metrnl, Mettl1, Mettl17, Mettl21a, Mettl25b, Mettl27, Mettl2a, Mettl8, Mfap1a, Mfsd12, Mfsd4b, Mgme1, Micall1, Mideas, Midn, Mlh1, Mllt1,
Mllt3, Mlst8, Mlxip, Mmab, Mmp2, Mnd1, Mob3a, Mob3c, Mocs3, Morc2, Morn2, Mov10, Mpg, Mphosph8, Mpzl1, Mpzl2, Mpzl3, Mras, Mrm1, Mrm2, Mrm3, Mrnip, Mrps2, Mrtfa, Msantd2,
Msrb3, Mss51, Mta3, Mtcp1, Mthfr, Mthfsd, Mus81, Mutyh, Mxd1, Mxra8, Myc, Myct1, Myh14, Mylip, Myo19, Myrf, Mzt2, Naa40, Nacc1, Nagpa, Naif1, Napepld, Nat10, Nat2, Nbeal2,
Ncdn, Ncf4, Nckipsd, Ncoa5, Ncor2, Ndc1, Ndor1, Ndufaf6, Nectin1, Negr1, Nek3, Neurl2, Nfam1, Nfatc1, Nfe2, Nfkb2, Nfkbie, Nfkbil1, Nfya, Nhlrc1, Nhsl3, Niban2, Nid2, Nipal2, Nipal3,
Nkd1, Nkiras2, Nle1, Nme6, Nmrk1, Noa1, Noc4l, Nol6, Nop14, Nop2, Nos1ap, Nos3, Notch1, Npdc1, Npr1, Nprl3, Nrg4, Nrros, Nrtn, Nsmf, Nsrp1, Nt5c, Nt5c3b, Nt5dc2, Nt5dc3,
Nt5m, Ntaq1, Ntn1, Nuak1, Nudt1, Nudt16l1, Nup188, Nup210, Nup37, Nup42, Nvl, Ogfod1, Ogfod2, Olfml3, Or9s13, Osbpl7, Osgepl1, Osmr, Otud1, Otud3, Oxld1, Oxsm, P2ry1, P3h3, Pafah1b3,
Pafah2, Pagr1, Pak1ip1, Pak4, Palm, Pamr1, Papss1, Pard6b, Parn, Pars2, Patz1, Paxip1, Pcdhgc3, Pced1a, Pced1b, Pcgf2, Pcgf5, Pcgf6, Pcnt, Pcolce, Pcp4l1, Pdcd2l, Pde6d, Pdgfa, Pdgfc,
Pdha1l1, Pdlim2, Pear1, Peli2, Pelp1, Per1, Per2, Per3, Pex26, Pex5, Pfas, Pgap3, Pgap6, Phc1, Pheta1, Phf12, Phf13, Phf19, Phf2, Phlda3, Pias3, Pias4, Pigo, Pigv, Pik3cd,
Pim1, Pip5k1c, Pitpnc1, Pitpnm1, Pitpnm2, Pkn3, Pkp3, Pla2g2a, Pla2g4b, Pla2g6, Plagl2, Plau, Plcxd2, Pld6, Plek, Plekhg5, Plekhg6, Plekhm2, Plekho1, Plekho2, Plk3, Plp2, Plscr1, Plscr3, Plscr4,
Plvap, Plxnb1, Plxnd1, Pmf1, Pmp22, Pms2, Pnpla4, Pnpla6, Poc5, Pofut4, Pold2, Polh, Polr1e, Polr1g, Pom121, Pomgnt2, Pomt2, Pop1, Porcn, Ppard, Pparg, Ppm1d, Ppm1l, Ppp1r13b, Ppp1r15a,
Ppp1r18, Ppp1r26, Ppp2r2b, Ppp2r5b, Pprc1, Ppt2, Prdm9, Prex1, Prf1, Prickle3, Prickle4, Prim2, Prkce, Prkcz, Prkd2, Prkrip1, Prmt2ip, Prnp, Procr, Proser1, Proser2, Proser3, Prps2, Prr3, Prrc2a,
Prrg2, Prss32, Prtfdc1, Psat1, Psmc3ip, Pstpip2, Ptcd2, Ptgfrn, Ptk2b, Ptmal5, Ptn, Ptp4a3, Ptpdc1, Ptpn23, Ptprcap, Ptprn, Ptrh1, Pus7, Pusl1, Pwwp3a, Pycr2, Q6TXE7_RAT, Qsox2, Qtrt1, R3hdm1,
Rab22a, Rab3il1, Rab40b, Rab40c, Rabl2, Rad52, Rad9a, Ralb, Ralgds, Ranbp17, Rap2b, Rarg, Rasa3, Rasgrp2, Rasip1, Rassf1, Rassf4, Rassf5, Raver1, Rbm19, Rbm28, Rbm38, Rbm43, Rbm8a, Rbms2,
Rbmx2, Rbmxl1, Rcc1, Rcn3, Rell1, Rere, Rerg, Rexo1, Rfx1, Rfx5, RGD1562699, Rgl1, Rgl2, Rgl3, Rgs10, Rgs12, Rhbdd2, Rhbdf1, Rhbdf2, Rhbg, Rhno1, Rhobtb2, Rhof, Rhog, Rhoj,
Ribc1, Rilpl1, Rin3, Ring1, Riox1, Ripor1, Rita1, Rlig1, Rmp64, Rn50_10_0699.2, Rn50_5_0825.2, Rnf145, Rnf19b, Rnf34, Rnf43, Rnf44, Ror1, Rorc, Rp2, Rp9, Rpa2, Rpap1, Rpp30, Rpp38, Rps6ka4,
Rrp12, Rrp15, Rrp1b, Rrp7a, Rrp9, Rspo3, RT1-CE15, RT1-CE3, RT1-M3-1, RT1-N3, RT1-T24-1, Rtf1, Rtn4rl1, Rtn4rl2, Rusc2, Rwdd3, Rxrb, Rxylt1, S100a11, S100a4, S100a8, S100a9, S1pr2, S1pr3, Saal1,
Sac3d1, Sack1h, Safb2, Samd10, Samd11, Samd4a, Samd4b, Samhd1, Sap130, Sap30, Sap30bp, Sars2, Sart3, Saxo6, Scaf4, Scmh1, Scml4, Scn1b, Scnm1, Scrib, Sdad1, Sebox, Sec14l1, Sel1l3, Selenon,
Selplg, Sema4a, Sema6d, Septin1, Serhl2, Sertad3, Sf3a2, Sf3b4, Sfi1, Sft2d3, Sgsh, Sgsm2, Sh2b1, Sh3bp1, Sh3bp4, Sh3pxd2a, Sh3rf1, Shank2, Shkbp1, Shld1, Shroom3, Sipa1, Sirt4, Sirt6, Siva1,
Slc12a9, Slc13a5, Slc15a3, Slc16a11, Slc16a13, Slc19a1, Slc1a4, Slc22a4, Slc25a19, Slc25a21, Slc26a11, Slc26a6, Slc27a1, Slc27a4, Slc29a3, Slc2a1, Slc2a8, Slc35a5, Slc35c1, Slc35d1, Slc36a1, Slc38a12, Slc38a6, Slc38a7, Slc39a13,
Slc39a6, Slc41a1, Slc43a2, Slc45a4, Slc4a1, Slc52a2, Slc61a1, Slc66a1, Slc9a1, Slfn9, Slx4, Smad6, Smc2, Smg8, Smg9, Smim22, Smo, Smoc2, Smpd3, Sms, Smtn, Smug1, Smurf1, Smyd5, Snapc2,
Snrpf, Snx15, Snx29, Socs3, Sox13, Spag1, Spata2, Spata2L, Spata7, Spc24, Spen, Spi1, Spice1, Spindoc, Spmip4, Spon2, Spout1, Spred2, Spring1, Sprtn, Spry2, Spry4, Spsb4, Src, Srd5a3,
Srpx, Srrd, Srxn1, Ssbp2, Ssbp3, Ssbp4, Ssh1, St3gal5, Stab1, Stambpl1, Stau2, Stk10, Stk11ip, Stk35, Stk40, Stmn1, Stoml1, Strada, Sugp2, Sun1, Supt3h, Suv39h1, Svbp, Swsap1, Syde2,
Sympk, Synm, Syt3, Szt2, Tacc1, Tacc2, Tacc3, Taf1c, Taf6l, Taf8, Tango2, Tars3, Tas1r1, Tatdn3, Tbc1d25, Tbc1d7, Tbc1d9, Tbxa2r, Tcf21, Tcf4, Tcf7l1, Tchp, Tcof1, Tctn1, Tead2,
Tead3, Tedc2, Tepsin, Terf2, Tesk2, Tet3, Tex30, Tfeb, Tgfa, Tgfb3, Tha1, Thap4, Thap7, Thbs1, Thg1l, Thra, Thumpd2, Timeless, Timp1, Tinagl1, Tirap, Tjap1, Tle2, Tle3, Tle4,
Tlnrd1, Tmbim1, Tmcc2, Tmco4, Tmem106a, Tmem132a, Tmem163, Tmem17, Tmem177, Tmem184a, Tmem184b, Tmem231, Tmem234, Tmem38a, Tmem41a, Tmem43, Tmem51, Tmem60, Tmem65, Tmem80, Tmem9, Tmprss2, Tnfaip8l2, Tnfrsf12a, Tnfrsf9,
Tnfsf12, Tnip2, Tnrc18, Tob2, Tp53i11, Tppp, Tprn, Tradd, Traf1, Traf3, Trappc14, Trib3, Trim3, Trim32, Trim35, Trim37, Trim45, Trim47, Trim68, Trmt10a, Trmt13, Trpt1, Trub1, Tsen54, Tspan18,
Tsr2, Tsr3, Ttc8, Ttf1, Ttl, Ttll12, Ttll9, Tubb6, Tulp3, Tulp4, Tusc3, Twf2, Txndc16, Tyw3, Uaca, Uap1l1, Ube2d1, Ube2o, Ube3d, Ubiad1, Ubox5, Ubqln2, Ubtd1, Ubxn2b, Ucp2,
Ufsp1, Ugcg, Ulk3, Unc119, Unc5cl, Unk, Upf3a, Usb1, Ushbp1, Usp2, Usp20, Usp30, Usp54, Utp23, Utp25, Utp3, Vamp1, Vamp2, Vars2, Vasn, Vbp1, Vcam1, Vegfc, Vezt, Vnn3,
Vps45, Vps9d1, Vwf, Wasf2, Wdr25, Wdr35, Wdr53, Wdr5b, Wdr73, Wdr89, Wfdc3, Wfs1, Wipf1, Wipf2, Wipi1, Wiz, Wwc2, Xk, Xpa, Yju2b, Zbed3, Zbtb17, Zbtb2, Zbtb22, Zbtb24,
Zbtb34, Zbtb39, Zbtb40, Zbtb42, Zbtb48, Zbtb9, Zc3h10, Zc3h3, Zc3h4, Zc3h8, Zcchc3, Zcchc4, Zdhhc1, Zdhhc14, Zdhhc24, Zfand4, Zfhx3, Zfp1, Zfp111, Zfp12, Zfp142, Zfp143, Zfp182, Zfp213, Zfp219,
Zfp239, Zfp282, Zfp3, Zfp319, Zfp346, Zfp347, Zfp362, Zfp385a, Zfp385b, Zfp395, Zfp414, Zfp426, Zfp455, Zfp467, Zfp511, Zfp512, Zfp513, Zfp523, Zfp526, Zfp532, Zfp57, Zfp593, Zfp608, Zfp609, Zfp61,
Zfp617, Zfp623, Zfp629, Zfp64, Zfp641, Zfp653, Zfp687, Zfp688, Zfp691, Zfp692, Zfp710, Zfp719, Zfp746, Zfp775, Zfp777, Zfp821, Zfp84, Zfp846, Zfp865, Zfpl1, Zfyve27, Zmat1, Zmat5, Zmiz1, Zmynd10,
Zmynd19, Znf48, Znf750, Znf768, Znhit1, Znhit6, Znrd1as1, Zpbp2, Zrsr2, Zscan22, Zscan25, Zscan29, Zswim1, Zswim3, Zswim4, Zswim7

Genes annotated directly: confidence 1, BodyMap; MIT (4746):
2510039O18Rikl 2610008E11Rikl 4933427D14Rikl 5330417C22Rik 6430548M08Rikl 9530082P21Rikl A0A096MK99_RAT A0A096MKG0_RAT Aacs Aagab Aamdc Aar2 Aarsd1 Aasdh Aatf Abca2 Abca3 Abca8 Abcb10 Abcb4 Abcb6 Abcb7 Abcb8 Abcf1 Abcf2
Abcf3 Abcg3l1 Abhd1 Abhd11 Abhd12 Abhd13 Abhd17b Abhd17c Abhd18 Abhd4 Abhd6 Abi1 Abraxas1 Abraxas2 Abt1 Abtb1 Abtb2 Acad8 Acad9 Acap2 Acat2 Acat2l1 Acbd3 Acbd4 Acbd6
Acer2 Acer3 Acin1 Ackr4 Ackr5 Acmsd Acot13 Acot2 Acot4 Acot5 Acot7 Acot9 Acp3 Acp5 Acp6 Acsf2 Acsf3 Acsl3 Acsm3 Actl6a Actr1a Actr1b Actr6 Actr8 Acvr1
Acvr2a Acyp1 Acyp2 Ada Adam23 Adam9 Adamts1 Adamts10 Adamts13 Adamtsl4 Adap2 Adar Adck2 Adck5 Adcy9 Add1 Add3 Adgra3 Adgre1 Adgre5 Adgrf5 Adgrl1 Adgrl2 Adh7 Adnp
Adpgk Adprh Adprm Adprs Adsl Adss1 Aebp2 Aen Afdn Aff1 Aff4 Afg3l1 Afg3l2 Afp Aftph Agfg1 Agfg2 Aggf1 Agk Agl Agpat3 Agpat5 Agrn Agtrap Ahctf1
Ahcyl1 Aif1 Aig1 Aimp1 Aimp2 Aip Akap1 Akap10 Akap11 Akap13 Akap8 Akap9 Akirin1 Akirin2 Akr1b1 Akr1c3 Akr1c3l1 Akr1c8 Akt1 Akt1s1 Aktip Alas2 Aldh16a1 Aldh5a1 Alg1
Alg12 Alg13 Alg14 Alg2 Alg3 Alg6 Alg8 Alkbh1 Alkbh3 Alkbh5 Alkbh7 Als2 Als2cl Alyref Ambra1 Amdhd2 Ammecr1l Amn1 Amotl2 Ampd2 Amz2 Anapc1 Anapc10 Anapc11 Anapc15
Anapc16 Anapc2 Anapc4 Angel2 Angptl2 Angptl6 Ankfy1 Ankhd1 Ankib1 Ankmy2 Ankrd10 Ankrd11 Ankrd13a Ankrd13c Ankrd17 Ankrd28 Ankrd40 Ankrd46 Ankrd49 Ankrd50 Ankzf1 Ano10 Ano6 Anp32a Anp32e
Antkmt Anxa1 Anxa11 Anxa2 Anxa3 Anxa4 Anxa5 Anxa7 Aopep Ap1ar Ap1b1 Ap1m1 Ap1s1 Ap2a1 Ap3b1 Ap3d1 Ap3m1 Ap3s1 Ap3s2 Ap4b1 Ap4m1 Ap4s1 Ap5m1 Apba3 Apbb2
Apbb3 Apc Apeh Apex1 Apip Apobec1 Apoo App Appbp2 Appl1 Appl2 Aptx Aqp1 Aqp11 Aqr Araf Arap1 Arb2a Arel1 Arf2 Arf6 Arfgap1 Arfgap3 Arfgef1 Arfgef2
Arfip1 Arfip2 Arfrp1 Arglu1 Arhgap1 Arhgap12 Arhgap17 Arhgap18 Arhgap21 Arhgap35 Arhgap42 Arhgap45 Arhgap6 Arhgap8 Arhgdib Arhgef10l Arhgef11 Arhgef18 Arhgef19 Arhgef2 Arhgef26 Arhgef3 Arhgef5 Arid1a Arid1b
Arid2 Arid4a Arih1 Arih2 Ark2n Arl14ep Arl15 Arl16 Arl2 Arl2bp Arl3 Arl4a Arl4d Arl5b Arl6 Arl6ip4 Arl6ip6 Arl8a Armc1 Armc10 Armc8 Armcx3 Armh3 Arnt Arpc5l
Arrb2 Arrdc1 Arrdc4 Arsa Arsb Arsk Arvcf Asah1 Asap3 Asb13 Asb3 Asb6 Asb8 Ascc2 Asf1a Ash1l Ash2l Asmtl Asnsd1 Aspa Asph Aspscr1 Asrgl1 Atad1 Atad3a
Ate1 Atf2 Atf7ip Atg10 Atg101 Atg12 Atg13 Atg16l1 Atg16l2 Atg2b Atg4b Atg4c Atg4d Atg5 Atg7 Atg9a Atic Atp11a Atp13a1 Atp1b1 Atp1b3 Atp23 Atp2b1 Atp5if1 Atp6v0a1
Atp6v0e2 Atp6v1a Atp6v1b2 Atp6v1c1 Atp6v1d Atp6v1e1 Atp7b Atp8b1 Atp9a Atp9b Atpaf1 Atpaf2 Atpsckmt Atxn1 Atxn1l Atxn2 Atxn2l Atxn3 Atxn7 Atxn7l3 Aven Avpi1 Axl Azi2 Azin1
B3galnt2 B3galt1 B3gat3 B3gnt2 B4galnt1 B4galt3 B4galt7 Babam1 Babam2 Bacc1 Bace1 Bach1 Bad Bag4 Bag6 Baiap2 Baiap2l1 Banp Bap1 Bax Baz1a Baz1b Bbip1 Bbln Bbs10
Bbs4 Bbs9 Bcap29 Bcar3 Bcas2 Bccip Bckdk Bcl10 Bcl2a1 Bcl2l1 Bcl2l13 Bcl2l2 Bcl6 Bcl7b Bcl7c Bco2 Bcor Bcs1l Becn1 Bet1l Bfar Bicd2 Bid Bin1 Bin3
Birc2 Birc3 Bivm Blcap Blmh Bloc1s2 Bloc1s3 Bloc1s5 Bloc1s6 Bltp3b Blvra Blzf1 Bmf Bmi1 Bmp10 Bmp2k Bmp5 Bmpr2 Bms1 Bnip1 Bod1 Bod1l1 Bola1 Bola2 Bola3
Bop1 Borcs7 Borcs8 Bpgm Bpnt1 Bptf Braf Brap Brcc3 Brd1 Brd10 Brd3 Brd7 Brd8 Brd9 Brf1 Brix1 Brwd1 Btaf1 Btbd1 Btbd10 Btbd2 Btbd6 Btbd9 Btd
Btf3l4 Bub3 Bud23 Bud31 Bysl Bzw2 C10h17orf75 C10h17orf78 C10h1orf35 C11h21orf91 C11h22orf39 C11h3orf38 C12h12orf43 C13h1orf53 C13h1orf74 C15h14orf119 C16h19orf44 C17h5orf24 C17h7orf25 C18h5orf63 C1d C1galt1c1 C1h11orf98 C1h19orf12 C1h6orf120
C1h9orf40 C1h9orf85 C2cd2 C2cd2l C2h4orf33 C2h5orf22 C3h9orf78 C4b C4h2orf42 C4h2orf68 C5ar2 C5h1orf122 C5h1orf210 C5h1orf50 C7h19orf25 C7h8orf33 C7h8orf82 C8h11orf65 C8h11orf71 C8h19orf38 C9h2orf69 C9orf72 Ca2 Caap1 Cab39l
Cacfd1 Cacna1d Cad Cadm1 Cadps2 Camk1 Camk1d Camlg Camsap2 Cant1 Capg Capn1 Capn2 Capn7 Capza1 Card10 Card6 Carnmt1 Cars1 Cars2 Casc3 Casd1 Casp12 Casp4 Casp8
Cavin1 Cavin2 Cbfb Cblb Cbll1 Cbln3 Cbx3 Cbx4 Cbx5 Cby1 Cc2d1b Ccar1 Ccdc117 Ccdc12 Ccdc124 Ccdc125 Ccdc126 Ccdc127 Ccdc149 Ccdc167 Ccdc174 Ccdc22 Ccdc25 Ccdc32 Ccdc38
Ccdc43 Ccdc6 Ccdc80 Ccdc86 Ccdc9 Ccdc90b Ccdc91 Ccdc93 Ccdc97 Ccl21 Ccl24 Ccl5 Ccnc Ccnd1 Ccnd3 Ccndbp1 Ccng1 Ccng2 Ccnh Ccni Ccnq Ccnt2 Cct6a Ccz1 Cd14
Cd163 Cd274 Cd2bp2 Cd300lf Cd320 Cd36 Cd38 Cd4 Cd47 Cd48 Cd53 Cd68 Cd9 Cd99 Cdadc1 Cdc14b Cdc16 Cdc23 Cdc26 Cdc27 Cdc37l1 Cdc40 Cdc42bpa Cdc42bpb Cdc42ep1
Cdc42ep4 Cdc42se2 Cdc5l Cdc73 Cdh5 Cdipt Cdk10 Cdk11b Cdk12 Cdk13 Cdk16 Cdk2ap1 Cdk5 Cdk5rap1 Cdk5rap3 Cdk7 Cdk9 Cdkal1 Cdkn1b Cdkn2aip Cdon Cdv3 Cebpz Cebpzos Cecr2
Cemip2 Cenatac Cenpc Cenpv Cep120 Cep15 Cep170 Cep19 Cep192 Cep44 Cep57 Cep63 Cep83 Cep85 Cep95 Cerk Cers6 Cert1 Ces1a Ces2g Ces2i Cfap126 Cfap141 Cfap20 Cfap298
Cfap36 Cfap410 Cfap95 Cfap97 Cfd Cfdp1 Cfl2 Cggbp1 Cgn Cgrrf1 Chac2 Champ1 Chchd2l2 Chchd4 Chchd5 Chchd7 Chd1 Chd1l Chd2 Chd3 Chd4 Chd6 Chd7 Chd8 Chd9
Chfr Chic2 Chkb Chm Chmp1a Chmp1b2 Chmp2b Chmp4b Chmp4bl1 Chmp4c Chmp6 Chmp7 Chn2 Chordc1 Chpf2 Chrac1 Chst13 Chtf8 Chtop Ciao1 Ciao2b Ciao3 Ciapin1 Cibar1 Cidea
Cilk1 Cipc Cirbp Cirsr Cisd2 Ckap5 Ckb Cklf Cks1b Cks2 Clasp1 Clasp2 Clcc1 Clcn3 Clcn7 Cldn12 Cldn14 Cldnd1 Clec14a Clec4a3 Clic1 Clic2 Clint1 Clip1 Clk3
Clmn Cln3 Cln8 Clns1a Clock Clp1 Clpb Clpp Clybl Cmc1 Cmc2 Cmtm4 Cmtm8 Cnep1r1 Cnih1 Cnih4 Cnksr3 Cnn2 Cnnm3 Cnot11 Cnot12 Cnot2 Cnot4 Cnot6l Cnot7
Cnot8 Cnot9 Cnp Cnppd1 Cnpy3 Cntrl Coa3 Coa4 Coa5 Coa7 Cobl Cog1 Cog2 Cog3 Cog4 Cog6 Cog8 Col14a1 Col4a1 Col4a2 Col5a1 Col5a2 Col6a1 Col6a2 Colec10
Colgalt1 Commd1 Commd10 Commd2 Commd4 Commd7 Commd8 Commd9 Comtd1 Cop1 Copz2 Coq10a Coq10b Coq2 Coq5 Coq6 Coq7 Coq8b Coro1a Coro1c Cox10 Cox18 Cox19 Cox20 Cpap
Cpd Cpeb2 Cped1 Cpne8 Cpox Cpped1 Cpsf1 Cpsf2 Cpsf4 Cpsf6 Cpsf7 Cptp Cr1l Cradd Crb3 Crcp Creb3 Creb3l2 Crebbp Crebrf Crebzf Creld1 Crem Crip1 Cript
Crnkl1 Cry2 Crybg1 Cryl1 Cryz Cse1l Csf1r Csk Csnk1d Csnk1g2 Csnk1g3 Csnk2a2 Cspp1 Csrp2 Cstf1 Cstf2t Cstf3 Ctbp1 Ctcf Ctdnep1 Ctdspl2 Ctif Ctla2a Ctnnal1 Ctnnbl1
Ctns Ctps1 Ctps2 Ctr9 Cuedc2 Cul2 Cul3 Cul4b Cul5 Cutal Cutc Cux1 Cux2 Cwc15 Cwc22 Cwc27 Cwf19l1 Cwf19l2 Cxcl11 Cxcl14 Cxcl9 Cxhxorf38 Cxxc1 Cxxc5 Cyb561a3
Cyb561d2 Cyb5r4 Cyba Cybb Cybc1 Cyp20a1 Cyp2b1 Cyp2c24 Cyp2d4 Cyp2f4 Cyp2r1 Cyp2t1 Cyp3a62 Cyp4a8 Cyp4f39 Cystm1 Cyth2 Czib D2hgdh D3Z7Y4_RAT D3ZC89_RAT D3ZQ01_RAT D3ZQW0_RAT D3ZWF4_RAT D4A7B1_RAT
D4ACK9_RAT Daam1 Dab2 Daglb Dalrd3 Dap3 Dapk1 Dapk2 Dapk3 Dars2 Daxx Dazap1 Dbnl Dbr1 Dcaf1 Dcaf10 Dcaf12 Dcaf4 Dcaf5 Dcaf6 Dcaf7 Dcbld1 Dclre1a Dcn Dcp1a
Dcph1 Dcps Dctn1 Dctn3 Dctn4 Dctn5 Dctn6 Dctpp1 Dcun1d1 Dcun1d4 Dcun1d5 Ddah1 Ddb2 Ddc Ddhd1 Ddhd2 Ddit3 Ddo Ddx10 Ddx18 Ddx20 Ddx21 Ddx24 Ddx27 Ddx28
Ddx39a Ddx41 Ddx42 Ddx46 Ddx47 Ddx49 Ddx50 Ddx52 Ddx54 Ddx56 Dedd Def8 Degs1 Dek Dennd10 Dennd2a Dennd2b Dennd4a Dennd4c Dennd5a Dennd6a Denr Deptor Des Desi1
Desi2 Dexi Dgat1 Dgcr6 Dgcr8 Dgka Dgkz Dguok Dhdds Dhdh Dhfr Dhodh Dhps Dhrs1 Dhrs11 Dhrs7 Dhrs7b Dhrsx Dhx16 Dhx29 Dhx30 Dhx32 Dhx33 Dhx36 Dhx38
Dhx40 Dhx58 Dhx8 Dhx9 Diaph1 Dicer1 Dido1 Dimt1 Dip2a Dip2c Dipk1a Dis3 Dis3l Dis3l2 Dixdc1 Dlat Dlc1 Dlg1 Dlg3 Dmac1 Dmac2 Dmap1 Dmd Dmtf1 Dmxl2
Dnaaf9 Dnaja4 Dnajb1 Dnajb12 Dnajb2 Dnajb4 Dnajb6 Dnajc1 Dnajc10 Dnajc11 Dnajc13 Dnajc14 Dnajc15 Dnajc16 Dnajc18 Dnajc19 Dnajc2 Dnajc21 Dnajc24 Dnajc25 Dnajc28 Dnajc30 Dnajc4 Dnajc5 Dnajc7
Dnajc8 Dnajc9 Dnase1l3 Dnase2 Dnlz Dnm1l Dnm2 Dnmbp Dnmt1 Dnmt3a Dnph1 Dnttip1 Dnttip2 Dock1 Dock7 Dock8 Dock9 Dohh Dolk Dolpp1 Dpagt1 Dpcd Dpf2 Dph3 Dph5
Dph7 Dpm1 Dpm2 Dpp7 Dpp8 Dpp9 Dpy19l1 Dpy19l3 Dpy19l4 Dpy30 Dpysl2 Drap1 Drg1 Drosha Dse Dsg2 Dsp Dst Dstl1 Dtd1 Dtd2 Dtnb Dtnbp1 Dtymk Dus1l
Dus2 Dus3l Dusp12 Dusp16 Dusp19 Dusp3 Dut Dym Dync1h1 Dync1i2 Dync1li1 Dync1li2 Dynlt1 Dyrk1a Dyrk2 E2f4 E2f6 Eaf1 Ebag9 Echdc1 Edar Edc3 Edc4 Edem2 Ednrb
Edrf1 Eea1 Eed Eef1akmt2 Eef1e1 Eefsec Eepd1 Efcab14 Efhd2 Efl1 Efna5 Efr3a Eftud2 Egfl7 Egln1 Ehbp1 Ehd1 Ehmt1 Ehmt2 Eif1ad Eif1ax Eif1b Eif2a Eif2ak2 Eif2ak3
Eif2ak4 Eif2b1 Eif2b2 Eif2b3 Eif2b4 Eif2b5 Eif2d Eif3i Eif4e2 Eif4ebp1 Eif4enif1 Eif4g1 Eif4g3 Eif5b Eipr1 Elac2 Elf1 Elf2 Elk4 Ell Ell2 Elmo3 Eloa Eloc Elof1
Elovl1 Elovl2 Elp1 Elp2 Elp3 Elp5 Emc1 Emc10 Emc2 Emc3 Emc4 Emc6 Emc8 Emcn Eme2 Emg1 Emilin1 Eml3 Eml4 Emsy Endog Eng Eno3 Enoph1 Enpp1
Enpp5 Ensa Entpd4 Entpd8 Entr1 Eny2 Ep400 Epb41 Epb41l2 Epb41l5 Epc1 Epcam Epha1 Epha2 Ephb4 Ephb6 Epm2aip1 Eps15 Eps15l1 Eps8l2 Eral1 Erc1 Ercc1 Ercc2 Ercc3
Ercc5 Ercc6 Ercc6l2 Ercc8 Erf Ergic1 Eri1 Eri3 Erlin2 Ermard Ermp1 Ern1 Ero1a Esco1 Esf1 Esr1 Esrp2 Esrra Ess2 Esyt2 Etl4 Etnk1 Ets1 Ets2 Etv3
Etv6 Eva1a Exo5 Exoc1 Exoc3 Exoc4 Exoc5 Exoc6 Exoc8 Exosc1 Exosc10 Exosc2 Exosc4 Exosc5 Exosc9 Exph5 Ext1 Ext2 Extl1 Extl3 Eya3 Ezh1 F1LNG6_RAT F1LPW6_RAT F1LT30_RAT
F1LVL9_RAT F1LWK7_RAT F1M265_RAT F1M7L9_RAT F8a1 Fabp2 Fabp3 Fabp4 Fabp5 Faf2 Fahd2a Fam114a1 Fam117b Fam133b Fam135a Fam13a Fam13b Fam149a Fam149b1 Fam167b Fam168a Fam168b Fam174a Fam174c Fam177a1
Fam185a Fam193a Fam193b Fam20a Fam20b Fam20c Fam216a Fam241a Fam241b Fam32a Fam76b Fam98a Fance Farp2 Fars2 Farsa Farsb Fas Fastk Fastkd2 Fastkd3 Fat1 Fbh1 Fbxl17 Fbxl20
Fbxl4 Fbxo11 Fbxo21 Fbxo22 Fbxo28 Fbxo31 Fbxo33 Fbxo38 Fbxo4 Fbxo6 Fbxo7 Fbxo8 Fbxw11 Fbxw4 Fbxw5 Fbxw8 Fbxw9 Fcer1g Fcgr1a Fcgr3a Fcho2 Fchsd2 Fcna Fdx2 Fem1a
Fem1b Fem1c Fer Fermt3 Fez2 Fgf21 Fgfr1op2 Fgfr2 Fgfr3 Fgl2 Fhip1a Fhip2a Fhip2b Fibp Fig4 Fip1l1 Fitm2 Fkbp14 Fkbp15 Fkbp9 Fkbpl Fktn Flad1 Flcn Flii
Flot1 Flot2 Flt1 Flvcr2 Flywch1 Fmc1 Fmo4 Fn3k Fn3krp Fnbp1l Fnbp4 Fndc3b Fnip1 Fnip2 Fnta Focad Folr2 Foxa1 Foxa2 Foxa3 Foxk2 Foxn2 Foxn3 Foxo1 Foxp1
Fpgs Fpgt Frg1 Frk Frmd4b Frs2 Fryl Fsaf1 Fstl1 Fto Ftsj1 Ftsj3 Fubp1 Fubp3 Fuca2 Fundc1 Fut8 Fxn Fxr2 Fxyd2 Fyb2 Fyco1 Fzd1 Fzd4 G3bp1
G4 Gaa Gab1 Gabpb1 Gabpb2 Gadd45a Gadd45gip1 Gak Gale Galk2 Galnt2 Galt Ganc Gapvd1 Garre1 Gars1 Gart Gata4 Gata6 Gatad2a Gatad2b Gatb Gatc Gatm Gba1
Gba2 Gbf1 Gbp2 Gbp7 Gcc1 Gcc2 Gcn1 Gdap2 Gemin2 Gemin6 Gemin8 Get1 Get3 Gfer Gfm2 Gfpt1 Gfra1 Gfus Gga1 Gga2 Ggact Ggh Ggps1 Ghdc Gid4
Gigyf1 Gigyf2 Gimap4 Gimd1 Gin1 Gipc1 Git2 Gjb2 Gjc3 Gkap1 Gla Glb1 Glcci1 Glce Gle1 Glg1 Glipr1 Glrx Glrx2 Glt8d1 Gmcl1 Gmeb2 Gmfg Gmppa Gmppb
Gmpr2 Gna11 Gna13 Gnaq Gnb5 Gng12 Gngt2 Gnl2 Gnl3 Gnl3l Gnpat Gnptab Gnptg Golga1 Golga2 Golga4 Golga5 Golga7 Golgb1 Golim4 Golm1 Golph3l Golt1a Gon4l Gopc
Gorasp1 Gosr1 Gosr2 Gpaa1 Gpalpp1 Gpank1 Gpat4 Gpatch1 Gpatch11 Gpatch2 Gpatch2l Gpbp1l1 Gpc4 Gpd2 Gphn Gphra Gpkow Gpn1 Gpn2 Gpn3 Gpnmb Gpr107 Gpr108 Gpr146 Gpr155
Gpr180 Gpr39 Gps1 Gps2 Gpsm2 Gramd2b Gramd4 Grb2 Grb7 Gripap1 Grk2 Grk6 Grpel2 Grsf1 Grwd1 Gsdmd Gsk3a Gsk3b Gskip Gsn Gss Gsta6 Gstm4 Gstp1 Gtf2a1
Gtf2b Gtf2e1 Gtf2e2 Gtf2f1 Gtf2f2 Gtf2h1 Gtf2h2 Gtf2h3 Gtf2h5 Gtf2i Gtf3a Gtf3c1 Gtf3c3 Gtf3c6 Gtpbp1 Gtpbp10 Gtpbp4 Gtpbp8 Gucy1a1 Gucy1b1 Gucy1b2 Guf1 Gusb Gyg1 Gypc
Gzf1 Gzma Habp4 Hace1 Hacl2 Hapstr1 Hars1 Hars2 Hat1 Hbs1l Hccs Hcls1 Hdac1 Hdac11 Hdac2 Hdac3 Hdac5 Hdac8 Hddc2 Hddc3 Hdgfl2 Hdhd2 Hdhd5 Hdip1 Heatr3
Heatr5b Heatr6 Hectd3 Heg1 Helb Helz Helz2 Hemk2 Herc2 Herc3 Herc6 Herpud2 Hes1 Hexb Hexd Hexim1 Hfe Hgf Hgs Hibch Hif1a Higd1a Higd2a Hikeshi Hinfp
Hint3 Hip1r Hipk1 Hipk2 Hipk3 Hlcs Hlf Hltf Hmbox1 Hmbs Hmg20a Hmg20b Hmgcr Hmgn3 Hmgxb3 Hmox1 Hnf1a Hnrnpa0 Hnrnpd Hnrnpdl Hnrnpll Hnrnpr Hnrnpul1 Hnrnpul2 Homer1
Homez Hook1 Hpf1 Hpgds Hps4 Hras Hs2st1 Hs3st3b1 Hs6st1 Hscb Hsd17b6-2 Hsd17b7 Hsd17b8 Hsdl1 Hsf2 Hspa14 Hspbp1 Hsph1 Htatip2 Htatsf1 Htra2 Htt Hus1 Hyal2 Hykk
Hyls1 Iars1 Iars2 Iba57 Icam1 Icam2 Ice1 Icmt Icoslg Id1 Idh3a Idnk Ido2 Ids Idua Ifi44 Ifi44l Ifih1 Ifit2 Ifitm2 Ifnar1 Ifngr1 Ifngr2 Ifrd1 Ift140
Ift27 Ift38 Ift46 Ift52 Ift74 Iftap Igbp1 Igf2bp3 Igf2r Igfbp2 Iglc1 Igsf11 Ik Ikbip Ikbkb Ikbke Il10rb Il11ra1 Il13ra1 Il15 Il17ra Il17rb Il17rc Il18 Il18bp
Il1a Il1rap Il1rn Il6r Ilf2 Ilf3 Ilkap Immp1l Imp3 Imp4 Impa1 Impa2 Impact Impdh2 Ing1 Ing4 Ing5 Inhba Inip Inmt Ino80 Ino80c Ino80e Inpp1 Inpp4a
Inpp5a Inpp5b Inpp5f Inppl1 Insc Insr Ints11 Ints12 Ints13 Ints14 Ints3 Ints4 Ints5 Ints6 Ints7 Ints8 Ints9 Ip6k1 Ip6k2 Ipmk Ipo11 Ipo13 Ipo4 Ipo9 Ipp
Ippk Iqgap1 Irak2 Irf1 Irf2 Irf2bp1 Irf2bp2 Irf7 Irf8 Irf9 Irgm Irs1 Irs3 Isca2 Isg15 Isoc2a Ist1 Isy1 Itfg2 Itga2b Itga6 Itga7 Itga9 Itgal Itgav
Itgb2 Itgb3 Itm2c Itpk1 Itpr1 Itpr2 Itprid2 Itsn1 Itsn2 Iws1 Jade1 Jade2 Jagn1 Jam2 Jam3 Jarid2 Jcad Jchain Jkamp Jmjd1c Jmjd6 Jmjd8 Josd1 Josd2 Jpt1
Jpt2 Jtb Jun Junb Jund Jup KACB_RAT Kalrn Kank1 Kank2 Kansl1l Kansl3 Kat14 Kat2b Kat6a Kat7 Kat8 Katna1 Kbtbd2 Kbtbd4 Kcnk5 Kctd10 Kctd18 Kctd2 Kctd20
Kctd3 Kctd6 Kctd9 Kdm1a Kdm1b Kdm2a Kdm3a Kdm3b Kdm4a Kdm4b Kdm4c Kdm5a Kdm8 Kdr Kdsr Keap1 Khdc4 Khdrbs1 Khsrp Kiaa0040 Kiaa0232 Kiaa0319l Kiaa0930 Kiaa1191 Kidins220
Kif13a Kif13b Kif16b Kif1c Kif21a Kif3b Kif5b Kifap3 Kin Klb Klc1 Klc4 Klf10 Klf12 Klf3 Klf6 Klhdc10 Klhdc2 Klhdc3 Klhl12 Klhl18 Klhl2 Klhl20 Klhl21 Klhl22
Klhl5 Klhl7 Klhl9 Kmt2e Kmt5b Kpna2 Kpna3 Kpna6 Kptn Kras Krit1 Krr1 Ktn1 Kxd1 L2hgdh L3hypdh L3mbtl2 L3mbtl3 Lamc1 Lamtor3 Lamtor5 Lancl1 Lancl2 Laptm4b Laptm5
Large1 Larp7 Lars2 Las1l Lats1 Lbh Lclat1 Lcmt1 Lcp1 Ldah Ldb1 Ldhb Ldlrad4 Ldlrap1 Lemd3 Leng8 Leo1 Lepr Leprot Leprotl1 Letm1 Letmd1 Lgals1 Lgals3 Lgals3bp

Term: liver
1: A large very vascular glandular organ of vertebrates that secretes bile and causes important changes in many of the substances contained in the blood (as by converting sugars into glycogen which it stores up until required and by forming urea). 2: Any of various large compound glands associated with the digestive tract of invertebrate animals and probably concerned with the secretion of digestive enzymes.
Identifier: BTO:0000759
Parent terms: is a digestive gland; is a viscus
